Organism: Homo sapiens
Source: Harmonizome dataset DisGeNET Gene-Disease Associations
Set type: disease
Association: gene-disease associations curated from genetic association studies
Measurement: genetic association by data aggregation from genome-wide association and other genetic association studies

Genes (51):
- ESR1 (estrogen receptor 1)
- CCND1 (cyclin D1)
- LEPR (leptin receptor)
- IL3 (interleukin 3)
- IL1A (interleukin 1 alpha)
- FOXP3 (forkhead box P3)
- PER3 (period circadian regulator 3)
- MDM2 (MDM2 proto-oncogene)
- CHRAC1 (chromatin accessibility complex subunit 1)
- RSF1 (remodeling and spacing factor 1)
- CYP17A1 (cytochrome P450 family 17 subfamily A member 1)
- BCAS3 (BCAS3 microtubule associated cell migration factor)
- FGFR2 (fibroblast growth factor receptor 2)
- HSD17B1 (hydroxysteroid 17-beta dehydrogenase 1)
- BRCA1 (BRCA1 DNA repair associated)
- IGF1 (insulin like growth factor 1)
- TP53 (tumor protein p53)
- AMH (anti-Mullerian hormone)
- IL1B (interleukin 1 beta)
- NAT2 (N-acetyltransferase 2)
- CYP1B1 (cytochrome P450 family 1 subfamily B member 1)
- ZNF331 (zinc finger protein 331)
- ABCB1 (ATP binding cassette subfamily B member 1)
- GSTM1 (glutathione S-transferase mu 1)
- NQO1 (NAD(P)H quinone dehydrogenase 1)
- MMP11 (matrix metallopeptidase 11)
- LHCGR (luteinizing hormone/choriogonadotropin receptor)
- LEP (leptin)
- IGFBP3 (insulin like growth factor binding protein 3)
- IL2RA (interleukin 2 receptor subunit alpha)
- IL6R (interleukin 6 receptor)
- BRCA2 (BRCA2 DNA repair associated)
- GSTT1 (glutathione S-transferase theta 1)
- CD44 (CD44 molecule (IN blood group))
- SLAMF1 (signaling lymphocytic activation molecule family member 1)
- IL2 (interleukin 2)
- CDX2 (caudal type homeobox 2)
- CYP19A1 (cytochrome P450 family 19 subfamily A member 1)
- MET (MET proto-oncogene, receptor tyrosine kinase)
- UGT1A1 (UDP glucuronosyltransferase family 1 member A1)
- ERBB2 (erb-b2 receptor tyrosine kinase 2)
- COMT (catechol-O-methyltransferase)
- IL6 (interleukin 6)
- POC1A (POC1 centriolar protein A)
- IL1RN (interleukin 1 receptor antagonist)
- PGR (progesterone receptor)
- IL4 (interleukin 4)
- IL10 (interleukin 10)
- MUC16 (mucin 16, cell surface associated)
- MTHFD1 (methylenetetrahydrofolate dehydrogenase, cyclohydrolase and formyltetrahydrofolate synthetase 1)
- VDR (vitamin D receptor)

Gene set: Premenopausal Breast Cancer
Link: https://www.disgenet.org/browser/0/1/0/C0741682
